Organism: Homo sapiens
Source: Enrichr library huMAP
Set type: proteins that physically interact with the named protein or belong to its complex
Resource: http://proteincomplexes.org/

Genes (10):
- COMMD7 (COMM domain containing 7)
- COMMD4 (COMM domain containing 4)
- COMMD8 (COMM domain containing 8)
- DENND10 (DENN domain containing 10)
- CCDC22 (CCC complex scaffolding subunit CCDC22)
- CCDC93 (CCC complex scaffolding subunit CCDC93)
- VPS29 (VPS29 retromer complex component)
- COMMD2 (COMM domain containing 2)
- COMMD9 (COMM domain containing 9)
- COMMD3 (COMM domain containing 3)

Set: DSCR3
